# albendazole monooxygenase activity

Organism: Rattus norvegicus
Source: Gene Ontology annotations
Aspect: molecular function
Evidence codes: EXP inferred from experiment; IEA electronic annotation; ISO sequence orthology

Catalysis of the reaction: albendazole + H+ + NADPH + O2 = albendazole S-oxide + H2O + NADP+.

Genes annotated directly (1):
- Fmo3 (flavin containing dimethylaniline monoxygenase 3): enables, EXP PMID:3739217; EXP PMID:7736906; IEA; ISO

Identifier: GO:0047638
Parent terms: is a oxidoreductase activity, acting on paired donors, with incorporation or reduction of molecular oxygen, NAD(P)H as one donor, and incorporation of one atom of oxygen
